Organism: Homo sapiens
Source: Orphanet rare diseases and associated genes

Associated genes (1):
- REL (REL proto-oncogene, NF-kB subunit): disease-causing germline mutation(s), PMID:31103457

Disease: Combined immunodeficiency due to c-REL deficiency
Identifier: ORPHA:697394
Parent terms: is a Combined immunodeficiency with low immunoglobulins and normal B cells
